Sacral agenesis-abnormal ossification of the vertebral bodies-persistent notochordal canal syndrome
Homo sapiens, Orphanet rare diseases and associated genes

Sacral agenesis-abnormal ossification of the vertebral bodies-persistent notochordal canal syndrome is a rare, genetic, neural tube defect malformation syndrome characterized by sacral agenesis and abnormal vertebral body ossification with normal vertebral arches associated with notochord canal persistence on ultrasonography. Additional findings include bilateral clubfoot, oligohydramnios, single umbilical artery and, in some, increased nuchal translucency.

Identifier: ORPHA:397927
Parent terms: is a Malformation of the neurenteric canal, spinal cord and column

Associated genes (1):
- TBXT (T-box transcription factor T): disease-causing germline mutation(s) (loss of function), PMID:24253444
